# TFIIIC-class transcription factor complex binding

Organism: Sus scrofa
Source: Gene Ontology annotations
Aspect: molecular function
Evidence codes: IEA electronic annotation

Binding to a general RNA polymerase III transcription factor belonging to the TFIIC complex, one of the factors involved in formation of the preinitiation complex (PIC) by RNA polymerase III.

Genes annotated directly (1):
- MTOR (mechanistic target of rapamycin kinase): enables, IEA

Identifier: GO:0001156
Synonyms: TFIIIC-class transcription factor binding
Parent terms: is a RNA polymerase III general transcription initiation factor binding
